Autoimmune liver disease
Homo sapiens, Enrichr library DisGeNET

Set type: genes associated with a disease
Resource: https://www.disgenet.org

Genes (19):
- HLA-DPB1 (major histocompatibility complex, class II, DP beta 1)
- FLNB (filamin B)
- TRAF1 (TNF receptor associated factor 1)
- ICAM1 (intercellular adhesion molecule 1)
- TNF (tumor necrosis factor)
- NXF1 (nuclear RNA export factor 1)
- HLA-B (major histocompatibility complex, class I, B)
- CYP2D6 (cytochrome P450 family 2 subfamily D member 6 (gene/pseudogene))
- MS4A1 (membrane spanning 4-domains A1)
- NCAM1 (neural cell adhesion molecule 1)
- KRT20 (keratin 20)
- SEC14L2 (SEC14 like lipid binding 2)
- B3GAT1 (beta-1,3-glucuronyltransferase 1)
- USO1 (USO1 vesicle transport factor)
- LMNA (lamin A/C)
- DBT (dihydrolipoamide branched chain transacylase E2)
- AFP (alpha fetoprotein)
- MIF (macrophage migration inhibitory factor)
- CTHRC1 (collagen triple helix repeat containing 1)
